# TLE3 (TLE family member 3, transcriptional corepressor)

Organism: Homo sapiens
Source: ChIP-Atlas target genes
Method: ChIP-seq peaks within 1 kb of the transcription start site, averaged over public experiments; at most 1,000 genes are listed

Genes ranked by mean peak score (1000):
SLC45A4, SPIC, DNPEP, GLYATL1, MYPN, SRI, UGT2B10, UGT2B11, CYP3A43, ANP32E, DNAH5, UGT2B15, AMTN, PRUNE2, KRT4, SAXO2, EFL1, RHOH, PNLIPRP1, ESR1, SEMA5B, HES1, TMEM9, UGT2B28, GALNT12,
GSTP1, MBNL1, TRIB1, COLEC12, TLE4, GREB1, LSMEM1, ZNF281, AXL, LRRC36, RFESD, PGK1, PON1, LRP12, SSTR5, PIK3AP1, PGC, DHRS3, RALYL, DTNA, MTRNR2L2, ANKRD28, POM121L2, TRIQK, KRTAP3-3,
MTA3, KCNG3, ITPRID1, GRHL3, MAP1S, TBL1X, EFR3A, MTRNR2L8, TTC21B, KIAA1217, CD55, KCNAB2, HOXC5, NUDT3, KRTAP3-1, ACKR4, IFT43, RBPJ, OVOL2, BNIP3, LRRC31, TLE3, TFF1, HK1, ACOT2,
ARHGAP24, COG2, AVPI1, COXFA4, ADD3, MTRNR2L5, PKIB, PABPC4L, NEBL, RNF39, DNAJC11, TFAP2A, HEPACAM2, POLR2J3, PLEKHG4, CYTH1, FLOT1, ARL8B, PUS10, OSBPL6, SACK1A, PERCC1, EPS8, PKP1, SLC22A10,
SLC30A10, TPRA1, RANBP2, PAX6, SOCS2, TPD52L1, EVPLL, CXCL13, SEMA3E, BACH1, CCNP, RGS22, BCHE, RDH12, MC1R, NFKBIA, SEPTIN9, HABP2, TET3, TRIM49D2, TRIM49D1, HR, N4BP2, C18orf63, DLX4,
ACP3, DLC1, HIF1A, KEAP1, FRMPD2, CORO2A, MET, RNF19A, ADARB1, SLC25A26, FMN1, LSM14B, SASH1, ACSS1, RBBP8NL, NR2F2, NR4A1, RNF223, FAM107B, GPRC5A, BCAR3, NT5DC3, CDC14B, KLHL2, FGL2,
TLE1, AHCY, FEZF1, IFRD1, H3-3B, CCN5, TEX261, NWD1, DPP8, VSX1, NKIRAS1, OTOR, NFIB, GTSF1L, SEC14L1, PLD6, GCG, SMLR1, GRB14, CDH18, SLC26A11, SGSH, WDR70, RFFL, TTC6,
FOXA1, ATF3, VGLL4, LRP10, SALL4, FBXL18, IKBKG, MTARC1, EHF, RGPD6, RGPD5, LTBP1, MEF2C, TIPARP, BTG1, IGFL4, PRR18, CLSTN2, REP15, ARHGAP28, KLK6, RP1, STARD4, ZBTB38, RBL2,
GSE1, C15orf61, ARHGAP29, TASOR, MAP1LC3B2, TNRC18, FAM133B, TAGLN2, RAD23B, SPTSSB, RNF145, CSRNP3, USP15, MCC, C10orf90, HIBADH, TXNRD2, NR1D2, GPR39, TC2N, IFT38, C1QTNF9, C1QTNF6, RBP4, SCARB1,
PDZK1, USP54, LRP2BP, ANKRD37, INTS1, PSMD6, CDCA7L, ESYT3, PMEPA1, AOPEP, AGR2, TTC39C, PAPLN, ALDH3B2, CELSR3, DOK7, MYRIP, LPIN1, TNK2, ITGB2, ZNF212, NUP210L, CRBN, PGM3, USP9X,
ACSL1, KLRD1, KLF4, DMBT1, PPP2R3A, VWA2, PELATON, ST18, CAMK4, MAPK6, FGFRL1, SEMA3C, SOX12, NUS1, SF3A3, NRG2, S100A12, TM9SF3, POLR2J, VEPH1, RXRA, SYBU, THAP12, NFIL3, GVQW3,
RABGAP1L, TMEM100, STON1, SLC44A2, DOP1B, PDE1A, NEUROG3, TAMM41, MAPK8, SIRT1, SKIDA1, SNX10, GPAT3, SULT1A4, SULT1A3, MTUS1, TSPAN4, GFM1, FKBP5, BCL9L, GFOD1, SMAD7, ENO3, CTNNA2, OSGIN2,
RNF43, FOXA2, PALD1, GRHL2, GBA1, PRR15, GRAMD2B, TMEM207, TOMM22, ZNF24, IL20, MID1, MARCHF10, BHLHE41, PDGFB, GUCA2A, ASPH, CACHD1, ARK2N, MB, MGP, ASB6, RPS20, DNAJC22, ETFDH,
PTP4A1, MAL2, NT5C2, S100A8, CXCL8, TSFM, DGLUCY, IL31RA, RPL26, PAX9, STOML1, FOXJ3, S100A10, CDS1, AKAP1, AMOTL2, SSBP2, RNF224, PNKD, F7, ALG5, PCDHAC2, COL12A1, GOLGA7B, ALK,
NPTN, FBXO32, ADGRF4, TBC1D1, STAP1, PRPF18, FTCDNL1, POU5F1, DHX36, COL21A1, SGMS2, PCGF5, ANKUB1, MAPRE2, RPLP0, STX18, FSCN1, EFNA1, SMARCD2, CDC50A, IGSF3, SLC14A2, ASIC3, SLC8A1, TBL1XR1,
SCNN1A, PIK3C2B, ASB9, IL22RA2, CYP1B1, CDKN1B, ZNG1E, ALDH3B1, MRPS2, PIERCE1, TGFA, TNFRSF12A, SNAPC3, SECTM1, UACA, C15orf62, CTXN3, LTBR, KMT5C, SPIN4, SYN3, KCNMA1, PRSS23, RGS3, AARS2,
REV3L, SH3D19, RDX, TMPRSS13, EFCAB14, PTX3, FAAP20, BLMH, SLC1A5, HNRNPD, BCL3, CRABP2, TNC, BATF, PDE4D, LONP1, CATSPERD, RUNX1, ZDHHC23, SH3BP4, LPIN2, HAL, RGL1, NPIPB11, HEBP2,
NNMT, C4orf46, KRT80, SYT12, IQCK, ATOH1, STX19, NADK, PLA2G4B, RAPH1, ZNF22, DDX46, CYCS, P2RY6, CSGALNACT1, AGXT, SMIM8, POU1F1, PIK3C2G, BOLA3, NPY2R, KANK2, VIM, VWA3A, MACROD1,
FRK, EIF2AK2, LCN2, CXCL2, DTNB, API5, RAB4A, INSL4, FKBP4, FOXP2, CALCR, MIDEAS, SH2D4A, TOX4, RAB2B, SLPI, STC1, DBI, C2orf76, LGALS8, FHDC1, VIT, SNRPN, PTHLH, IDH1,
CHPT1, SMIM12, MGAT5B, TRIM56, PALM2AKAP2, LRP11, SLFN12L, TTC3, PIGP, KLF6, ANK3, CTNNAL1, REPIN1, TXNIP, SLC11A2, RCOR3, ZNF76, NDST4, SEMA3B, CHD3, CD63, MANSC1, VAV2, APLN, DUSP6,
PI3, SI, TM4SF4, PTMA, STING1, CAPN8, ASAP1, ATF6, CHAMP1, TMEM54, HNMT, GLUL, LSM6, OSBPL8, TJP2, PPM1D, RPL5, CST6, KCNIP3, OBP2B, KAT6A, XDH, LIMCH1, PIK3R1, CCNO,
SIX2, LAMA3, BLCAP, MAP9, SDE2, COMT, GPRIN2, DHTKD1, PRRT1B, IST1, ISG20, LMNA, CELA2A, IL16, DIS3L, BHLHE40, MFAP4, FSTL3, MAP4K5, ATL1, NAMPT, IRF7, HEXB, KCNV1, DCLK1,
WDR74, PRKACB, SKIL, SLC7A2, FZD1, HRH1, KIF21A, VNN3P, ZNF554, ST3GAL6, UIMC1, OSMR, RASEF, DENND1A, VWA7, PPARG, IL38, CYB561, SGK1, NCAM2, ASF1A, TRPM1, FAM53B, SLC26A7, SLC25A36,
TBC1D22A, DDX59, AP5B1, RNF13, DUT, USP32, ARHGEF6, FREM2, EEF1A2, ARAP2, STAT1, KMT2A, KCTD15, MUS81, LONRF3, CLCF1, GAS2L3, PTPRB, AHNAK, GSN, ARHGEF17, PCOTH, MIPEP, ZNF341, CCNG2,
UNC13D, SRC, CBFA2T2, SMARCA2, CDK18, H3-3A, ERP27, VAV3, IGSF9, ATP6V1G1, PLOD2, AGAP11, HBP1, TANK, KCTD11, SLITRK6, TFF3, FNIP2, STX16, ATG16L2, CD109, PLEC, LIMS1, CSNK1E, TLN2,
SLC20A1, GGACT, MMP2, STAT6, ODAD1, SERTAD2, TRAPPC9, NBN, CMTR2, SMAD3, AHCYL1, LRRC15, NFE2L2, MAP3K9, SLC25A10, H6PD, PNLIPRP3, TMPRSS3, MYADM, HSPB1, ATP8B1, GABPB2, IFNGR1, LRFN4, RHOD,
C1orf226, ZNF444, RBM45, CCDC88A, ACCS, DDX3X, HIP1R, BDKRB2, HERC5, EIF5A2, STAT3, MTF2, BTBD1, MS4A5, TIGD1, PHLDB2, EIF4E2, CLN3, ZBTB37, FAM110A, DAGLB, AGFG1, KRTAP20-4, ZNG1C, DNASE2B,
PRSS22, PPP6R1, MACC1, VILL, NOTCH2NLC, PKN1, GTF3A, ESRP1, TEF, DSP, CNTLN, HIF3A, AGTPBP1, LARP1, RANGRF, BIN1, GTF2H4, FBXO11, STRA6, PTCHD4, NOL4L, JMJD1C, CASKIN2, UEVLD, CITED2,
RLIG1, NREP, TRPV3, RBM48, PEX1, S100A2, CCDC85B, RIN1, CCDC185, LRRFIP2, CAMP, MSLN, GPRC5C, LATS1, PTGES, NOTCH1, ENAH, AHI1, HEPHL1, SAE1, PLD1, CORO1C, OR4F3, OR4F29, OR4F16,
NFAT5, SLC38A1, PRDM11, FAM8A1, AP2A2, PTK2, MDC1, TFAP2C, LAMB3, LRATD2, PTPRH, PACRG, CLDN2, F11R, CTNNB1, SLC19A1, ANKRD36C, PCDH1, TMED5, SERPINE1, KLHL4, CCDC18, RP9, PPEF1, KRT8,
TINAGL1, NDUFAB1, HRCT1, EBAG9, ANK1, LRRC58, CAPS2, RHOBTB2, PRDX4, GZF1, CSRP3, SEC23B, EDNRA, KLHL32, GORASP2, CXCL9, KDM5C, GRB7, SIAH2, KLF13, PDXK, CHMP1B, H3Y1, MDM2, ADGRG6,
HOXC6, HOXC4, TRAF4, C2CD2, EYA1, ZFP62, SPATA2, DAPP1, MAP2K6, CCDC6, ZCCHC4, MLYCD, SCAF11, FAM3C, ANXA9, TAS1R1, SCD, NOL9, SSBP1, JAKMIP2, CYBRD1, ZNG1F, NDRG1, FAM227B, ELOVL3,
DTWD1, ARID5B, ACADVL, SLC9B1, GP2, MUC5B, TRIM37, TMED6, NMI, ME3, AQR, ACVR1, ZNF217, DYRK4, TFPI, MFSD6, IFIT3, KCTD3, HNRNPF, ARNT, SYT8, CALHM2, ATG14, TMCO4, C15orf40,
FBXW7, ZMYND8, KCNK2, BCL2L14, RNF125, KRTAP5-10, EPCAM, FGL1, TRAF5, MTCH2, PLIN1, SNRPD1, UPF3A, RNF168, NOTCH2NLB, NCOA3, DCLRE1B, AP4B1, EIF2S1, ATP6V1D, CEP15, DPY19L4, DHRS7, YAP1, UGT2B7,
ME1, CFAP90, PSMD1, GAS2, IQGAP2, XTBD1, ZNF609, SH3TC1, BFSP1, INPP4B, DST, CHRNA9, AIFM2, CYP21A2, ZBTB10, ITGB1, BAIAP2, CD59, ACOX2, TMEM260, SDK1, SLC7A6, PFN1, ELOVL6, UBE2F,
OSBPL2, CDYL, BCAP29, YJU2B, KIAA0319, CCDC50, SNRPE, SLC12A7, MT2A, TM2D1, SPATA9, RHOBTB3, PFDN4, SYT1, NKIRAS2, BEGAIN, SLC44A1, KDM1A, SART1, RRAS, TMBIM1, WNT10B, MAST4, PARP1, KLF11,
SLC13A1, ZNG1B, MAB21L4, CNTNAP2, CCNL1, SLCO4A1, S100A9, ANTKMT, KANSL3, SPRED2, ANKRD36, SPINT2, NRAS, REL, PRNP, NUDT14, CEP170B, TEAD4, COX5A, CEP63, ANAPC13, RASA3, COL7A1, MORF4L1, PICALM,
RNF214, PCSK7, GSTA3, TBX2, PRG4, LY6K, ABCA12, ZNG1A, PSEN2, DHX29, UBL4A, MMP1, MMAA, IVNS1ABP, CALM2, TRIM46, NRN1L, LSM14A, KRTCAP2, ECH1, SCGB1D2, CYRIB, AGPAT2, RABEPK, CFAP45,
TRPM7, POLR2J2, SNX30, ECT2, DNAJB2, DNMBP, CDC42BPA, ZNF148, TMPRSS4, GNAI1, RCAN3, ABHD4, MSH5, C1orf162, NME9, KIAA0408, PPFIBP2, EIF2B5, APOLD1, SLC39A6, GSX2, NOTCH2NLA, SLC25A24, PDCL3, SMC5,
SLC3A2, PLEKHF2, ZNF860, OSBPL10, AHRR, CDC42BPG, YARS1, S100PBP, ARHGAP32, KRT10, MUC15, DHRS13, TAS2R13, TCHHL1, CSDE1, SLC4A7, MAPK9, ZNF777, TUFT1, SH3RF1, LAD1, INHBA, AKAP10, RPL26L1, PALLD
